Compounds and their targets, Probes & Drugs
Organism: Homo sapiens
Each line gives the genes, then the name.

LYPLA1 (cellular pActivity 6.02) -> PD215236
LYPLA1 (cellular pActivity 6.05) -> PD215230
LYPLA1 (cellular pActivity 6.1) -> PD215232
LYPLA1 (cellular pActivity 6.22) -> PD216627
LYPLA1 (cellular pActivity 6.22) -> PD216628
LYPLA1 (inhibitor; biochemical pActivity 8.27); LYPLA2 (inhibitor; biochemical pActivity 7.42); ABHD16A (biochemical pActivity 7.0; cellular pActivity 7.12) -> PALMOSTATIN B
LYPLA2 (biochemical pActivity 5.36); LYPLA1 (inhibitor; biochemical pActivity 6.52); ALDH1A1 (biochemical pActivity 4.4) -> ML348
LYPLA2 (biochemical pActivity 5.38); ENPP2 (biochemical pActivity 5.5); LYPLA1 (biochemical pActivity 5.34) -> PD218502
LYPLA2 (inhibitor; biochemical pActivity 7.52); LYPLA1 (inhibitor; biochemical pActivity 7.77) -> ML-211
LYPLAL1 (cellular pActivity 6.31) -> PAL-4
LYPLAL1 (inhibitor; covalent) -> PD194451
LYZ (covalent) -> PD193505
LYZ (covalent) -> PD194669
LYZ (cross-linking agent; covalent) -> PD194507
LYZ1 (biochemical pActivity 4.58) -> PD199997
M (biochemical pActivity 4.07; cellular pActivity 4.07) -> PD242999
M (biochemical pActivity 4.5; cellular pActivity 4.5) -> PD243125
M (biochemical pActivity 4.79) -> CYCLOHEPTANAMINE
M (biochemical pActivity 5.31) -> PD121101
M (biochemical pActivity 5.53) -> Spiro[pyrrolidine-2,2-adamantane]
M (biochemical pActivity 5.63) -> PD096138
M (biochemical pActivity 5.74) -> CYCLOOCTANAMINE
M (biochemical pActivity 5.82) -> PD179663
M (biochemical pActivity 6.29) -> PD179664
M (biochemical pActivity 6.41) -> Spiro[piperidine-2,2-adamantane]
M (biochemical pActivity 6.47) -> (S)-Rimantadine hydrochloride
M (biochemical pActivity 6.5; cellular pActivity 5.5) -> PD132259
M (cellular pActivity 4.9) -> PD243028
M (cellular pActivity 6.05) -> PD069961
M18AAP (biochemical pActivity 5.63) -> PD232673
M18AAP (biochemical pActivity 6.08); POLB (biochemical pActivity 5.3) -> SD-9741
M1AAP (biochemical pActivity 4.01); RXFP1 (biochemical pActivity 4.5) -> PD232310
M1AAP (biochemical pActivity 4.23) -> WAY-273631
M1AAP (biochemical pActivity 4.24); ALDH1A1 (biochemical pActivity 4.55); SMN1 (biochemical pActivity 6.3) -> WAY-312324
M1AAP (biochemical pActivity 4.26); ABCC5 (inhibitor; biochemical pActivity 7.19; cellular pActivity 7.18) -> compound 2 [PMID: 22380603]
M1AAP (biochemical pActivity 4.42) -> PD226980
M1AAP (biochemical pActivity 5.34); GRIN2C (cellular pActivity 4.07); GRIN2D (cellular pActivity 4.06) -> WAY-278550
M1AAP (biochemical pActivity 6.0) -> PD180374
M1AAP (biochemical pActivity 6.77) -> PD187163
M1AAP (biochemical pActivity 7.34) -> PD180373
